Organism: Homo sapiens
Source: Harmonizome dataset Kinase Library Tyrosine Kinome Atlas
Set type: kinase
Association: substrate-kinase associations from high-thorughput and low-thoroughput phosphoproteomics data
Measurement: protein expression by mass spectrometry

Genes (100):
- BCS1L (BCS1 ubiquinol-cytochrome c reductase complex chaperone)
- PPP1R8 (protein phosphatase 1 regulatory subunit 8)
- ATP5PD (ATP synthase peripheral stalk subunit d)
- RGPD3 (RANBP2 like and GRIP domain containing 3)
- RGPD1 (RANBP2 like and GRIP domain containing 1)
- RGPD4 (RANBP2 like and GRIP domain containing 4)
- RANBP2 (RAN binding protein 2)
- YBX3 (Y-box binding protein 3)
- RP2 (RP2 activator of ARL3 GTPase)
- SPRR2B (small proline rich protein 2B)
- H3C1 (H3 clustered histone 1)
- RAD51AP1 (RAD51 associated protein 1)
- SAV1 (salvador family WW domain containing protein 1)
- WASHC2C (WASH complex subunit 2C)
- WASHC2A (WASH complex subunit 2A)
- PRKAB1 (protein kinase AMP-activated non-catalytic subunit beta 1)
- WIPF2 (WAS/WASL interacting protein family member 2)
- PPP1R14B (protein phosphatase 1 regulatory inhibitor subunit 14B)
- BUD23 (BUD23 rRNA methyltransferase and ribosome maturation factor)
- DAG1 (dystroglycan 1)
- CWF19L2 (CWF19 like cell cycle control factor 2)
- RIPOR3 (RIPOR family member 3)
- RPS27A (ribosomal protein S27a)
- STXBP3 (syntaxin binding protein 3)
- TRIP12 (thyroid hormone receptor interactor 12)
- YBX1 (Y-box binding protein 1)
- NEDD4L (NEDD4 like E3 ubiquitin protein ligase)
- PPP1R11 (protein phosphatase 1 regulatory inhibitor subunit 11)
- SAMD9L (sterile alpha motif domain containing 9 like)
- PCBP2 (poly(rC) binding protein 2)
- ECT2L (epithelial cell transforming 2 like)
- PINK1 (PTEN induced kinase 1)
- PRMT1 (protein arginine methyltransferase 1)
- HNRNPL (heterogeneous nuclear ribonucleoprotein L)
- CLK3 (CDC like kinase 3)
- NIFK (nucleolar protein interacting with the FHA domain of MKI67)
- ZFPL1 (zinc finger protein like 1)
- RPS29 (ribosomal protein S29)
- CPT1B (carnitine palmitoyltransferase 1B)
- CASC3 (CASC3 exon junction complex subunit)
- COX6C (cytochrome c oxidase subunit 6C)
- LHX3 (LIM homeobox 3)
- RHOU (ras homolog family member U)
- NUAK2 (NUAK family kinase 2)
- SEC14L3 (SEC14 like lipid binding 3)
- SEC14L2 (SEC14 like lipid binding 2)
- ATP7A (ATPase copper transporting alpha)
- ZC3H4 (zinc finger CCCH-type containing 4)
- PPP1CA (protein phosphatase 1 catalytic subunit alpha)
- SERPINB9 (serpin family B member 9)
- EGR1 (early growth response 1)
- ADAM15 (ADAM metallopeptidase domain 15)
- SPATS2L (spermatogenesis associated serine rich 2 like)
- PRDX1 (peroxiredoxin 1)
- FUS (FUS DNA/RNA binding protein)
- UACA (uveal autoantigen with coiled-coil domains and ankyrin repeats)
- CBX8 (chromobox 8)
- ETV3 (ETS variant transcription factor 3)
- FAM167A (family with sequence similarity 167 member A)
- CCSER2 (coiled-coil serine rich protein 2)
- CFAP298 (cilia and flagella associated protein 298)
- INAVA (innate immunity activator)
- AGA (aspartylglucosaminidase)
- IL2RG (interleukin 2 receptor subunit gamma)
- MAK (male germ cell associated kinase)
- GRIK2 (glutamate ionotropic receptor kainate type subunit 2)
- SRSF10 (serine and arginine rich splicing factor 10)
- ETV4 (ETS variant transcription factor 4)
- SNU13 (small nuclear ribonucleoprotein 13)
- TPRN (taperin)
- PSMA8 (proteasome 20S subunit alpha 8)
- TENM3 (teneurin transmembrane protein 3)
- MTHFS (methenyltetrahydrofolate synthetase)
- ITGA4 (integrin subunit alpha 4)
- ST20-MTHFS (ST20-MTHFS readthrough)
- LGALS1 (galectin 1)
- DFFA (DNA fragmentation factor subunit alpha)
- SIN3A (SIN3 transcription regulator family member A)
- FCHSD2 (FCH and double SH3 domains 2)
- SOCS6 (suppressor of cytokine signaling 6)
- DBNDD1 (dysbindin domain containing 1)
- NES (nestin)
- NAV1 (neuron navigator 1)
- UBE2E1 (ubiquitin conjugating enzyme E2 E1)
- UBE2E3 (ubiquitin conjugating enzyme E2 E3)
- UBE2E2 (ubiquitin conjugating enzyme E2 E2)
- CYLD (CYLD lysine 63 deubiquitinase)
- HNRNPM (heterogeneous nuclear ribonucleoprotein M)
- TBC1D3C (TBC1 domain family member 3C)
- PDLIM7 (PDZ and LIM domain 7)
- REPS2 (RALBP1 associated Eps domain containing 2)
- FZD2 (frizzled class receptor 2)
- TUT7 (terminal uridylyl transferase 7)
- TCHP (trichoplein keratin filament binding)
- UFD1 (ubiquitin recognition factor in ER associated degradation 1)
- NOLC1 (nucleolar and coiled-body phosphoprotein 1)
- CCSER1 (coiled-coil serine rich protein 1)
- MMP14 (matrix metallopeptidase 14)
- CTNND2 (catenin delta 2)
- SLCO3A1 (solute carrier organic anion transporter family member 3A1)

Set: TESK1
testis-specific kinase 1. This gene product is a serine/threonine protein kinase that contains an N-terminal protein kinase domain and a C-terminal proline-rich domain. Its protein kinase domain is most closely related to those of the LIM motif-containing protein kinases (LIMKs). The encoded protein can phosphorylate myelin basic protein and histone in vitro. The testicular germ cell-specific expression and developmental pattern of expression of the mouse gene suggests that this gene plays an important role at and after the meiotic phase of spermatogenesis. [provided by RefSeq, Jul 2008] (NCBI Entrez Gene Database, 7016)
